Organism: Homo sapiens
Source: Harmonizome dataset COMPARTMENTS Curated Protein Localization Evidence Scores 2025
Set type: cellular component
Association: protein-cellular component associations by integrating evidence from manual literature curation
Measurement: association by literature curation

Genes (1000):
OIP5, KDM1A, NPM2, PCNA, MPHOSPH8, XRCC1, KLHDC3, HIRA, EHMT2, CDK2AP1, CDK2AP2, POGZ, RRP8, RAN, HNRNPL, FANK1, FAM111A, COPS5, WBP2, ZNF83, INO80, ANP32E, SFR1, NASP, CBX8,
CBX7, HNRNPK, AHCTF1, CCAR2, SALL1, MEN1, CNOT12, UHRF1, DSCC1, GATAD2A, DHX9, BRD8, BRD2, MAU2, EBF4, MSL2, MORC2, DFFA, DFFB, TRRAP, PMEPA1, ZNF385A, TMPO, ESCO1, PRAME,
INCENP, IPO4, PARP1, BCAS3, CECR2, FER, RCC1, CHAF1A, CHAF1B, PARPBP, AKAP8L, UBR5, ZNF827, MCRS1, TGM2, EIF3E, PADI2, BANF1, UCHL5, SPIN4, LOXL2, STAG2, HMGA2, NFRKB, SNAI1,
CENPF, EZH2, RAD51, IKZF1, PRDM10, DDX23, ACTR8, ACTR5, PELP1, RUVBL1, RUVBL2, PCGF2, CPSF6, MTA1, MTA3, ANKRD17, RBMX, VRK1, SIRT1, SIRT7, SIRT6, HMGA1, APTX, EP400, DPEP2,
SUV39H1, SUV39H2, MTBP, PRMT5, FLYWCH1, ASF1A, ASF1B, ELL, WDR82, POLA1, HMGXB4, HLCS, MECP2, DNMT3A, SLX4, TFPT, LRWD1, INO80E, INO80B, INO80C, RNF40, ING3, ICE2, ICE1, CDK4,
ILK, MORF4L1, CENPC, SPRTN, RNF20, ZMYND8, CDKN2A, ORC5, ORC3, NR0B2, DDX11, TOX4, SMC3, FAM47E-STBD1, RHNO1, CCND2, L3MBTL1, BUD31, SRPK1, SRPK2, ESCO2, PDS5A, PDS5B, PHF14, PHF12,
BCL11A, BCL11B, BEND3, HAT1, USP3, TASOR, H1-1, WAPL, MACROH2A2, SINHCAF, H3-5, COPS9, H1-0, SLF2, H2AZ1, H1-3, H1-2, OBI1, FBH1, SKIC8, SKIC3, H2AB1, H2AB2, PHOX2A, PHOX2B,
NR1D1, CHMP7, KDM1B, NACC2, SAP30, NUCKS1, ANAPC7, EXOSC10, ERCC6, SMARCC2, SMARCC1, NCOA3, NCOA1, HAND2, NCR1, PGR, FANCG, FANCE, FANCC, FANCB, FANCA, FANCM, FANCL, FANCI, AFF4,
TP63, IST1, CDCA5, RSF1, RELB, RELA, MAD2L2, EGR1, NFKB1, NFATC1, NRIP1, UPF1, OGT, CBX3, HNRNPC, PINK1, CAMTA2, DVL3, WDR43, PRKDC, KLF4, KLF1, RARA, UHRF2, MYBBP1A,
RAD51AP1, HDAC1, HDAC2, HDAC4, RARG, HIF3A, SMAD1, SMAD2, SMAD3, RFX3, BRD9, BRD7, BRD3, FOXH1, CHMP2A, DPEP3, NUFIP1, MORC3, DEK, SMARCE1, HSF4, TAF5, TAF4, TAF1, WDR76,
ANKRD31, EXOSC3, EXOSC4, EXOSC5, DAND5, POTEF, JUN, MXD1, ANKRD2, GATAD2B, ARRB1, DDX56, BPTF, SETD1A, TCF12, NELFE, AREG, TET1, ZFX, CSNK2B, POLR1B, SNAI2, PPP4R2, TP53, NR4A1,
HIC1, RXRA, CSNK2A2, LUZP1, MYO1E, SMAD4, CHD4, UBE2B, LEMD2, TIPIN, MAGED1, HMGN1, GABPA, MTA2, SPNS1, KAT5, ZNF618, SMCR8, UBE2A, PSIP1, TAL1, SIRT2, CTNNB1, TIMELESS, FANCD2,
EP300, BCL7C, BCL7B, BCL7A, NSMF, HIF1A, PAX6, NCOR2, NCOR1, SS18, SAP30L, MCM7, PPP1R10, USF1, TCF7L2, SMARCD3, SMARCD2, SMARCD1, SOX18, MUC1, ZEB2, THAP5, THAP7, PPARGC1A, GLYR1,
CTR9, TRPS1, NR1H3, HELLS, DPF3, DPF1, E2F4, E2F1, TBP, RBBP4, FOXD3, IRF3, IRF1, IRF7, ZBTB18, PARK7, INO80D, PPP4C, MAX, ARID2, SMARCA2, SMARCA4, ING1, CENPA, ARID4A,
ARID4B, FANCF, ESR1, CREB3L1, CHEK1, SFPQ, NCAPD3, SDR16C5, GATA3, KDM4C, ACTL6A, ACTL6B, SLC25A2, NEDD4, CREBBP, SF3B1, CASZ1, HTRA2, SPI1, LDB2, ARID1A, SUDS3, STAT3, STAT1, CENPX,
MACROH2A1, PPP4R3B, BICRA, KMT5C, KMT5A, SHLD2, FAAP24, BICRAL, FAAP100, TBXT, FAAP20, SHLD1, SHLD3, CENPS-CORT, POU5F1B, DMRTB1, HOXA13, HOXA10, DDIT3, BHLHA15, FOXN1, LRIF1, TSPY2, RAB33B, HOXB13,
BRIP1, EOMES, LMX1A, LMX1B, GBX2, GBX1, MGA, OTP, MEIS3, MEIS2, MEIS1, OSR1, POU4F2, POU4F3, TFAP4, FOXF1, FOXF2, RBPJL, EHMT1, ZFP42, NKX6-2, NKX6-3, NKX6-1, SSRP1, GSC2,
LEUTX, ZFHX4, ZFHX3, NFYC, NFYB, THRB, THRA, LHX3, LHX4, LHX5, LHX8, NCOA2, ERG, NOBOX, HNRNPAB, HOXA7, HOXA6, HOXA5, HOXA4, HOXA3, HOXA2, HOXA1, JARID2, DLX5, DLX6,
DLX1, DLX2, DLX3, NR6A1, TSPYL4, TSPYL6, TSPYL1, DMRT1, DMRT3, CFDP1, MLXIPL, RNASEH2A, MESP1, TEAD2, TEAD1, TEAD4, DMRTA2, TBX2, TBX1, HSFX1, EGR2, EGR3, EGR4, ZEB1, NFKB2,
HOPX, NFATC2, NFATC4, THAP1, HELT, FOS, AEBP2, ISL1, ISL2, NANOG, LYL1, STAT5B, STAT5A, CSRNP1, CSRNP2, CSRNP3, FOXE3, ZC3H6, HESX1, CHRAC1, HSD17B4, ZFHX2, CBX6, CBX5, CBX1,
POU6F2, ZFPM2, HNRNPD, HOXD8, HOXD9, HOXD4, HOXD3, FOXJ2, KDM4E, KDM4D, NKX1-1, NKX1-2, SCX, EMX2, EMX1, KLF7, KLF6, KLF5, KLF3, KLF2, KLF8, ADNP2, RARB, ZBTB8B, SUPT16H,
NRL, EVX1, EVX2, ZMIZ1, HBP1, ELOF1, ZBED4, MXI1, AHR, RB1, DDB2, EHF, ARNT2, SRCAP, CEBPB, CEBPA, CEBPG, CEBPE, XPC, SMAD9, SMAD5, SMAD6, SMAD7, SHOX2, RFX8,
RFX4, RFX5, RFX7, RFX1, RFX2, ADNP, BRDT, BRD4, ZSCAN1, AKIRIN2, AKIRIN1, NEUROG1, CUX1, CUX2, MYF5, MYF6, MYOD1, CITED2, EBF3, EBF2, STAT6, TFAP2A, TFAP2C, TFAP2B, TFAP2D,
FOXP2, VAX2, VAX1, FOXP1, ZGPAT, SAP130, NSD1, ZHX2, ZHX1, ZNHIT1, ONECUT3, ONECUT2, ONECUT1, HSF1, HSF2, RORA, BARHL2, FOSB, TCF21, FIGLA, CREM, TRIM24, NAP1L1, BATF2, DBX2,
DBX1, PRRX1, NR2E1, ETS2, ETS1, NPAS2, NFAT5, ZC3H8, GCM1, MXD4, MXD3, TFDP3, TFDP2, MIS18A, ZBED3, ZBED6, FEV, DMRTC1, DMRTC2, MYCN, MYCL, ARGFX, FOXO3, FOXO6, PIAS2,
PIAS3, PIAS1, PIAS4, ST18, HSFY1, HSFY2, HMGB2, NFXL1, HOMEZ, POU5F1, POU5F2, HOXD12, HOXD13, HOXD10, TARDBP, HMBOX1, ETF1, SOX30, JMJD1C, FOXG1, TCF15, HOXD11, CREB5, ZNF396, ASCL2,
ASCL3, ASCL1, ASCL5, NEUROD2, NEUROD1, NEUROD6, NEUROD4, TFCP2L1, TFCP2, OTX2, IRX5, IRX4, IRX6, IRX1, IRX3, IRX2, MNX1, TCF7, PITX2, PITX3, PITX1, NFE2, SMARCB1, CEBPD, MAFF,
ZNF487, HOXB8, HOXB9, HOXB2, HOXB3, HOXB6, HOXB7, HOXB5, TSPY10, NR2F6, TWIST1, EN1, EN2, DEAF1, SETD5, VENTX, MIXL1, LHX1, LHX6, NKX2-8, EZH1, NR4A3, DSCAM, HES2, RXRG,
HAND1, KDM5A, ETV1, ETV3, ETV5, ETV6, HMX1, HMX3, HMX2, SP8, SP9, SP4, SP6, CREB1, PBX4, PBX1, TSHZ2, TSHZ3, TSHZ1, CHD1, CHD7, CHD6, CHD8, ATOH1, ATOH8,
LBX2, LBX1, SETSIP, RFX6, ACTR6, FERD3L, TCFL5, YY1, YY2, NEUROG3, NEUROG2, ZBTB33, ZBTB32, DLX4, CRX, SREBF2, SREBF1, CIC, BACH2, ELK4, FOXB1, KAT8, KAT7, JDP2, ATF5,
ATF4, ATF7, ATF6, BRMS1L, REL, SP7, NR2C2, NR2C1, TAL2, FLII, STAG3, SWI5, TLX1, TLX2, TLX3, ESRRA, KMT2E, ZNF711, BATF, GDNF, OLIG2, DMRTC1B, TBR1, MEF2C, MEF2B,
MEF2A, MEF2D, PAX5, PAX4, PAX1, PAX3, PAX2, PAX8, FOXR1, FOXR2, TEF, FOXI1, UBP1, PKMYT1, ZBTB46, GSX1, USF2, TBX15, TBX18, TCF7L1, TGIF2LY, TGIF2LX, BHLHE23, ZFY, SOX10,
SOX12, SOX14, SOX17, DMAP1, HES3, HES4, HES5, HES6, HES7, MITF, SUZ12, FOXA1, FOXA3, FOXA2, RAX, CREBL2, THAP11, MNT, MLXIP, JUND, PPARG, PPARA, EPAS1, DUX4, DUXA,
TP73, ZBTB5, NR1H2, ZNF740, GRHL2, GRHL3, NR3C2, NR3C1, NOTO, NFE2L3, NFE2L2, SOX8, SOX9, SOX3, SOX6, SOX7, SOX4, SOX5, RHOXF2B, ELF3, FOXQ1, HLF, SIX4, SIX5, SIX1,
SIX2, SIX3, KDM3A, MYT1L, FOXL2, ZNF580, HNF4G, TBX21, TBX20, PKNOX1, DPF2, GMEB2, GMEB1, KLF13, KLF12, KLF11, KLF10, KLF16, KLF15, KLF14, HHEX, NKX3-2, ZNF174, NFIL3, E2F5,
E2F3, E2F8, RBBP7, FOXD4, FOXD2, FOXD1, CDX1, NKX2-1, RHOXF2, RHOXF1, IRF2, IRF5, IRF9, IRF8, TRIM66, FOSL2, VSX2, SMARCA1, SMARCA5, MEOX2, NR1I3, NR1I2, HOXC9, HOXC8, HOXC5,
HOXC4, HOXC6, MSX1, MSX2, SIN3B, SIN3A, SIM2, SCRT2, DMBX1, OVOL3, TFEC, BHLHA9, BAZ2A, BAZ2B, LEF1, CREBZF, RUNX2, RUNX3, RUNX1, PLCB1, TBX3, TBX6, BARHL1, CREB3L3, CREB3L4,
MYOG, TCF23, FOXI2, CCDC169-SOHLH2, GSC, NFATC3, ID2, NR0B1, BARX2, BARX1, FIZ1, PBRM1, FOXK2, FOXD4L6, FOXD4L1, HNF1B, HNF1A, POU2F2, POU2F3, ZBTB22, MSGN1, MYC, GATA6, GATA4, GATA5,
TBX10, CLOCK, KAT6B, KAT6A, BHLHE41, KDM4B, ZNF446, HNRNPDL, FOXC2, FOXC1, NHLH1, USP44, PROX2, BATF3, BAZ1A, FOXN4, RBL2, HEY2, HEY1, HOXC11, HOXC10, HOXC13, SPIB, SPIC, SIM1,
SATB2, SATB1, ALX3, ALX1, ALX4, SOHLH1, RAX2, ARID1B, NHLH2, STAT2, ARX, NFIA, NFIX, NSD2, H1-4, BMAL2, BMAL1, H2BC11, TSPY9, H1-7, H2AC4, H4C15, SMIM44, HSFX3, KDM4F

Set: Chromatin
The ordered and organized complex of DNA, protein, and sometimes RNA, that forms the chromosome. (Gene Ontology, GO_0000785)
Link: http://amigo.geneontology.org/amigo/term/GO:0000785
